Organism: Homo sapiens
Source: Rat Genome Database disease ontology annotations
Further genes annotated only to more specific terms: 1682
Evidence codes: EXP inferred from experiment; IAGP association of genotype and phenotype; ISO sequence orthology; ISS sequence or structural similarity

Genes annotated directly (37):
- ABCA7 (ATP binding cassette subfamily A member 7): IAGP from ClinVar PMID:25741868
- ACER3 (alkaline ceramidase 3): IAGP from ClinVar PMID:25741868
- ACTA1 (actin alpha 1, skeletal muscle): IAGP from ClinVar PMID:12921789; IAGP from ClinVar PMID:25741868
- ACTN2 (actinin alpha 2): IAGP from ClinVar PMID:25741868
- AFAP1L1 (actin filament associated protein 1 like 1): IAGP from ClinVar PMID:25741868
- ATP1A1 (ATPase Na+/K+ transporting subunit alpha 1): IAGP from ClinVar PMID:25741868
- BCS1L (BCS1 ubiquinol-cytochrome c reductase complex chaperone): IAGP from ClinVar PMID:25741868
- CELF3 (CUGBP Elav-like family member 3): IAGP from ClinVar PMID:25741868
- DES (desmin): IAGP from ClinVar PMID:11073539; IAGP from ClinVar PMID:20696008
- EMD (emerin): IAGP from ClinVar PMID:16199547
- GDNF (glial cell derived neurotrophic factor): treatment, ISO PMID:29307828
- GGPS1 (geranylgeranyl diphosphate synthase 1): IAGP from ClinVar PMID:25741868
- GPI (glucose-6-phosphate isomerase): IAGP PMID:9856489
- HNRNPL (heterogeneous nuclear ribonucleoprotein L): IAGP from ClinVar PMID:25741868
- LRP1 (LDL receptor related protein 1): IAGP from ClinVar PMID:25741868
- MCTP1 (multiple C2 and transmembrane domain containing 1): IAGP from ClinVar PMID:25741868
- MSTO1 (misato mitochondrial distribution and morphology regulator 1): IAGP from ClinVar PMID:25741868
- MT-TL1 (mitochondrially encoded tRNA leucine 1 (UUA/G)): IAGP from ClinVar PMID:28027978
- MYH7 (myosin heavy chain 7): IAGP from ClinVar PMID:19477645
- MYO7B (myosin VIIB): IAGP from ClinVar PMID:25741868
- NEMF (nuclear export mediator factor): ISS from MouseDO
- NFASC (neurofascin): IAGP from ClinVar PMID:25741868
- PSAP (prosaposin): IAGP from ClinVar PMID:25741868
- RYR1 (ryanodine receptor 1): IAGP from ClinVar PMID:12486242; IAGP from ClinVar PMID:17033962
- SGCD (sarcoglycan delta): IAGP from ClinVar PMID:10735275
- SMC3 (structural maintenance of chromosomes 3): IAGP from ClinVar PMID:25741868
- SPTAN1 (spectrin alpha, non-erythrocytic 1): IAGP from ClinVar PMID:25741868
- STIP1 (stress induced phosphoprotein 1): IAGP from ClinVar PMID:31690835
- TMEM106A (transmembrane protein 106A): IAGP from ClinVar PMID:25741868
- TMEM184B (transmembrane protein 184B): IAGP from ClinVar PMID:25741868
- TPI1 (triosephosphate isomerase 1): EXP from CTD PMID:8503454
- TRPV4 (transient receptor potential cation channel subfamily V member 4): IAGP from ClinVar; IAGP from ClinVar PMID:10463355; IAGP from ClinVar PMID:15668982; 6 more
- TTC27 (tetratricopeptide repeat domain 27): IAGP from ClinVar PMID:25741868
- TTN (titin): IAGP from ClinVar PMID:23975875
- TUBA1B (tubulin alpha 1b): IAGP from ClinVar PMID:25741868
- VWA1 (von Willebrand factor A domain containing 1): IAGP from ClinVar; IAGP from ClinVar PMID:25741868
- XK (X-linked Kx blood group antigen, Kell and VPS13A binding protein): EXP from CTD PMID:8004674

Disease: neuromuscular disease
A neuropathy that affect the nerves that control the voluntary muscles.
Identifier: DOID:440
Synonyms: neuromuscular diseases; NEUROMUSCULAR DISORDER
Parent terms: is a musculoskeletal system disease; is a neuropathy
Child terms with annotated genes: congenital hypomyelinating neuropathy (5); muscular disease (1404); Charcot-Marie-Tooth disease (150); motor neuron disease (326); neuromuscular junction disease (65); chronic fatigue syndrome (15); Neuromuscular Oculoauditory Syndrome (2); GSD IV, Neuromuscular Form, Fatal Perinatal (1); NEURODEVELOPMENTAL DISORDER WITH NEUROMUSCULAR AND SKELETAL ABNORMALITIES (1); MORIMOTO-RYU-MALICDAN NEUROMUSCULAR SYNDROME (1)
